Disease: Stargardt disease 5
Species: Saccharomyces cerevisiae S288C
Database: Alliance of Genome Resources disease annotations
Description: A stargardt disease that is characterized by onset of macular dystrophy in the fifth decade of life, with mildly reduced visual acuity and normal amplitudes on electroretinography and has material basis in homozygous mutation in the RDH8 gene on chromosome 19p13.
Identifier: DOID:0061240
Synonyms: STGD5
Parent terms: is a autosomal recessive disease; is a Stargardt disease
Evidence codes: IEA electronic annotation

Associated genes (1):
- AYR1 (acylglycerone-phosphate reductase): implicated via orthology, IEA based on RDH8 (Hsa)
